negative regulation of pancreatic stellate cell proliferation
Mus musculus, Gene Ontology annotations

Any process that stops, prevents, or reduces the frequency, rate or extent of pancreatic stellate cell proliferation.

Identifier: GO:2000230
Parent terms: is a negative regulation of fibroblast proliferation; is a regulation of pancreatic stellate cell proliferation
Regulates: negatively regulates pancreatic stellate cell proliferation
Aspect: biological process
Evidence codes: ISO sequence orthology

Genes annotated directly (1):
- Pparg (peroxisome proliferator activated receptor gamma): involved in, ISO
